Organism: Mus musculus (genes given as human orthologs)
Source: Harmonizome dataset Allen Brain Atlas Adult Mouse Brain Tissue Gene Expression Profiles
Set type: tissue
Association: gene-tissue associations by differential expression of gene across tissues
Measurement: gene expression by in situ hybridization

High expression (681):
SLC67A1, ITGB6, PRPSAP1, C9orf152, TMEM190, PKD1L1, ARL5B, CCT6B, LTF, HAL, ITIH1, KISS1R, METTL22, ZBTB5, UBE3A, TUBAL3, N4BP2L1, CPLANE1, SPINT1, MMRN1, SZRD1, REV3L, CCDC39, RNASE13, APBA3,
AGA, SPINK5, ULK3, NAT8, ITGA10, DDX19B, TEAD2, ZNF267, CHAF1A, HOXA10, IL27RA, PRRC2B, FAIM, CCNJ, IMMP2L, DAAM1, SIGIRR, POLDIP3, CDK5RAP3, EFNA2, MRPS24, DERL3, RD3, SLC29A3, COLEC11,
NAPRT, TMPRSS11A, RPL3L, SLAMF1, TFCP2, SMAD9, ILDR1, KPRP, MAP3K11, DERA, TEX22, ATOH1, SULT1B1, TMEM128, TBC1D10C, TLX2, VCPKMT, DAXX, PRG3, PSMB8, STAG3, CIRBP, CSTF2, RTL3, TCEA3,
PLAC8, ATXN7L3B, TSLIG3B, CATSPERG, IFI44L, TTC24, URI1, ALPK3, CFAP77, AHCY, REG1B, NOTUM, GTF2H1, NT5DC1, SDSL, TRIM38, NFKBID, ZNF112, MGAM, NIPAL4, RNF186, ANKRD9, FAM53C, DPP7, NR5A1,
ADAMTS1, KANSL1, NCR1, PCTP, VPS13C, ADAM28, CYP1A1, TOP3A, QRFP, CRABP1, BYSL, ALPG, RAD51, MEIG1, RIPPLY3, MLANA, AKR1B10, GPAT3, FAM217A, PAK1IP1, GUCD1, UGT2B10, C17orf58, LGALS12, ZSCAN10,
EEF1A1, RPF2, PCDH8, SMTNL2, GRIN1, RDH12, HSD17B13, KLHL36, LIN28B, ADGRG1, CREM, TPP2, HSD3B7, MKNK1, PIWIL2, RNASE2, PHC3, SSH3, SMIM3, ADAMTS18, HPDL, GALNT1, TUT1, BAG2, PPY,
TTLL12, HYCC1, HOOK3, JMJD8, GNB3, VAX1, RPP30, CNOT10, CYB5D1, USP11, KLF4, HSF4, MPO, MAIP1, TBL3, KRT8, SLC38A10, HNF4A, KAZN, ZNF362, VIP, CANX, COL4A4, ONECUT1, DICER1,
CCN4, SPMAP2, VWC2, CDC7, GPR50, TGM4, EXOC3L2, SAMSN1, RTL8B, DCXR, ARHGAP27, ATP13A4, HDGFL3, ANKRD34A, SOD3, GLOD5, LCN2, IGBP1, CD86, USB1, RRS1, BMP2, ESYT3, PUSL1, MRPS23,
HPN, TARS1, ZNF346, GABRP, EXOSC7, CTDSPL2, ODAD4, THAP7, CHD1L, NAA30, NSUN2, PRSS50, USP27X, MORN1, ZAN, BBOX1, ASCL2, ALKBH8, EEF2KMT, SOX6, HOXA4, CCDC15, APLN, CAV3, ARR3,
FEZF1, LCMT2, CCDC178, NLRP5, SLC37A1, RBBP8, MMP7, FBXO21, SCG5, TMT1B, MFAP2, P3H3, FBXL20, DPPA4, COG2, COL9A2, DENND6A, FOXB1, TXNDC5, KCNE4, LRR1, CYBB, HNRNPD, MAGED1, IRF1,
NUP58, GEMIN5, WBP1, CALCR, ASIC3, UCK2, EPS8L1, ARG1, LRRC45, C4orf33, PIK3IP1, NASP, BLCAP, IRF8, SMC6, ZSWIM1, HUS1B, PRPSAP2, ABCB4, SBSN, SLC22A24, TRA2B, PHF13, IGFBPL1, ZNF208,
GPR149, ZNF551, WNT8A, SDF4, TCEA2, OR4K5, ICE2, CEP250, ORMDL1, CATSPER3, SSH1, GTF3C2, SLC16A10, MOGAT2, G6PC1, FAIM2, SENP7, CES3, NEIL2, C14orf119, ANAPC5, REG1A, PFDN4, PPP1R26, NEMP2,
HEMGN, BBS10, TRIL, P2RX2, SMTN, LRRC10, SEMA4F, FRMPD2, MOSPD2, PLCB2, TMEM266, RHBDD2, SCN7A, NGB, PEX3, FKBP6, UVSSA, RFXANK, PAFAH1B2, NXF1, NEURL2, DRC10, TNFAIP3, PLSCR1, BRINP3,
NOG, RCAN1, CYP26A1, VGF, KCNK16, BORCS5, IFT27, KLHL15, RPS21, PDE6H, CPSF7, IGF2BP1, TOX4, AVP, SULT1C3, PLIN5, DRAM1, GALNS, LYPD4, EID2B, FCER1G, DNTT, HIP1R, MS4A5, SGCZ,
PHETA2, STARD3NL, GPR17, CHSY1, ATG10, IKZF1, SEC61A2, FBP1, ARVCF, INTS9, ZMYM5, AP4M1, TMT1A, MAPKAPK5, CFAP161, PNMA8B, RXFP3, IMPG1, ETFA, TAF12, CISH, HAND1, BORCS7, CASTOR1, EMC8,
ADCYAP1, NEU3, EPB41L4B, OR56A4, ANPEP, H2AZ2, RABL3, CASD1, CCL4, AWAT2, MANSC1, ANGPTL1, METTL2A, SELL, ZNF879, SLC5A2, ERG, MMP11, RABIF, NDN, MEFV, BRWD1, TRMT11, RPS15, MBL2,
HSD3B1, HAP1, ALX3, CLNK, NTS, ITGB1BP1, SASS6, SPINK8, IFNG, SLC5A11, CIMIP6, RFTN1, SYNGR3, TEX28, HS6ST2, RETN, THAP4, SYPL2, FBXO10, ECHDC1, FAM227A, GOLGA5, MEMO1, TSEN2, AMACR,
MYLK, TMEM106C, CLRN3, VPS11, RCCD1, NTPCR, REG4, COMMD3-BMI1, PUS10, DNAJB4, AGBL2, XPC, RAB8B, ZNF408, CCDC138, ALOX12, FAM221B, DPH6, BCL2L10, ELF1, ITIH3, PRMT1, UMOD, VSIG10L, KLHL21,
NR2C1, NKAPD1, GRAMD1A, SSC5D, CMTM8, TLR9, SSR1, TMEM161B, CUL4A, CRABP2, TAB1, SLC15A2, CRHR2, STOX1, PNMA2, SHTN1, FUBP3, SYNGR2, CLN3, RP1L1, CPSF4, VPS28, ADAM30, GNAS, MYCBP2,
RSPH3, NRSN2, CENPM, DNAJB8, IL10RB, PDZK1, MCM4, CEBPA, LANCL1, DGKG, OXT, COX7A2, RALB, GOLPH3L, BOC, OPTC, SGPP1, CXCL10, AIMP1, RAD51B, CHTF18, ALOXE3, BRD1, ANXA13, B4GALT4,
MGAT1, TSPO, CCIN, SLC25A34, MPZL2, TMEM208, EMILIN2, IFIT1B, CTXN2, BRPF3, KATNA1, CYB561D2, SERPINA1, SDR16C5, TMEM248, USP30, CDKN2C, BFSP2, BSPRY, TRH, MRPS31, ZBTB21, DDX39B, MRPL32, NAGS,
ANKFN1, PNRC2, HERC1, MESD, DONSON, PPP1R14C, CPB2, RAB27B, CD14, MYD88, EIF3M, HBS1L, GTPBP4, GNAI2, MST1, PRR5, ZBTB24, S1PR3, MTTP, IFNAR1, HTR3B, CSN2, WDR54, ZHX1, CINP,
CFD, MUC6, CNN2, SCAMP4, KCNK5, CUL7, MTX2, HESX1, DYNC2H1, DDX55, SEZ6L, BBC3, EEIG1, LGALS2, FTCD, ACP2, TCF3, BARX2, CMPK1, DDAH2, PPAN, HOXB8, AMIGO2, CCL22, ATPSCKMT,
PRPF38A, FAM170B, NOTCH4, ZHX2, COL4A3, H3C15, GNL3L, SECTM1, SLC35A1, WNT16, HSPB7, ZBED5, POLQ, ETAA1, RPL8, STON2, PPCDC, CUTC, CHRM5, COL25A1, RPS23, MAGEL2, DCLRE1B, IFNLR1, BLK,
TMEM67, ABHD5, CDHR2, ESR1, RLBP1, KHDRBS2, FAM53A, ERP29, GET1, PLPP2, EMC3, ZC2HC1B, RCBTB2, ALDH3B1, TOMM20, PLAUR, MUC13, DLGAP5, SFXN2, NIT2, SH3BP5L, DCP1B, IL4, TMPRSS11D, CACNA2D1,
PANX3, CDH4, PRSS37, BCL2L14, ZNF658, FOXL1, MKRN1, MAGOHB, POMC, KMT5C, EIF3H, JAG2, LY86, SLC30A1, DIO2, TBC1D32, TMEM37, C14orf180, CCT7, CDC42EP2, FTSJ3, MTIF2, RECQL5, AICDA, PGLS,
SMC5, TNPO1, GRTP1, LAIR1, CD320, SH3TC2, GALNT15, BET1, SHE, XIRP1, GIMAP8, VMA22, GSTA3, SMPD2, VANGL2, KIF2C, SEMA5A, PLEKHA3, RBBP6, PAK3, MARCO, MOSPD3, ZNF488, RRM1, MAPKAP1,
MLC1, C20orf141, AVIL, BCR, MIA2, BPIFC

Low expression (831):
PPP3CC, NDP, PRSS36, TG, ARHGEF19, GPR151, KPNA2, ARHGAP10, NDC80, COQ3, WRN, MYOG, RPS6KA3, KRT76, NAALADL2, FIZ1, GRAMD2A, RRAS, RIGI, GLT1D1, IPO11, PTCD3, PAQR9, APOL2, OTOP2,
BTBD8, MYO1E, ZNF212, MAPK13, PEX11G, TCEAL5, NCAPD3, NOTCH1, SLC5A6, HEXA, EHBP1, ATP2C1, STBD1, MAPK14, YAE1, COLGALT2, SEC23A, ACOT4, INTS6L, COL5A1, ACKR5, C18orf32, WDR17, ZFP62, VAV2,
EAF1, FGFBP3, PAIP1, PLGRKT, MAP1LC3A, UBE2Q1, IRAG2, BDP1, RAPGEF2, HILPDA, SEC14L3, MEX3C, HSD17B1, TRIM33, SLC35C1, COMMD9, LATS2, CLEC4D, COQ8A, MED26, PRAM1, LAMA5, CDV3, FGF21, DHX29,
PCYT1A, MLLT6, DIXDC1, YPEL4, BLM, PYGO2, F7, UBE2G1, MCTS1, ASAP1, HTR2B, KCNMA1, RAB3IP, SMC2, FAM8A1, PREB, ELOVL2, PITRM1, PGBDF, OTOP3, CDC42BPB, PACRG, PPP1R3D, FLVCR1, MZB1,
FXYD3, EPHX4, PFN1, WASF3, GAPDH, LRCH4, RGS7BP, TIMM10, TRAK1, ACVR1, PGS1, CYP2S1, IKBKG, EIF2A, CCDC126, CLIC3, MMP10, PTPN7, GLT8D2, XTBD1, NUDT22, SLC3A2, TMEM69, CCDC43, CPLX3,
KIAA0825, SGMS2, BAG5, SOCS2, FGD3, ATXN3, DMGDH, SERF2, BUD13, NFIC, MRE11, RNF166, LMAN2, NPNT, LOC101928220, FBXW7, C11orf87, GPR155, DCAF5, KYAT3, GPR119, BTBD10, ARHGEF37, LIPE, ATP6V1G1,
MCHR1, TTC39B, GPR158, LARP6, NAPG, MED24, ATP6AP2, PPP1R3A, SCUBE2, TLK1, BNIP1, PCCB, HERPUD2, UEVLD, NYAP2, PLEKHG1, AFAP1, GNAL, RTF2, C1orf116, TAF1B, PPIL4, PDGFB, LRP4, ITGA5,
TTC9, UBXN1, LTB, PINX1, TFIP11, DPH1, ENO1, TMEM216, IGF1R, NT5C1A, WARS1, YTHDF1, BICD1, PRDM2, EEF1AKMT1, JMJD6, CYP27B1, TRIM23, ZC3HAV1L, RABEP1, STK39, PLAU, SCUBE1, FBXO46, TBX20,
RIMS4, RHOBTB1, CHST14, ZBTB41, ORC1, FUT9, FYRD1, ZDHHC16, GPR152, FUT2, ZBTB10, TP53INP2, KLHDC7A, RAPGEF5, UPK1A, LSM14B, MLXIP, ABHD17A, IRAK4, PRRG1, ITGA7, UBAP1, XPO4, NPLOC4, TBC1D31,
BTBD1, ANAPC11, DUSP12, CEP57, PEBP1, STYK1, ZC3H7B, PRRT3, ANKLE2, MBD1, SYT7, PRKAG1, PGAP6, ZKSCAN3, SMC1A, ENY2, RBKS, CCDC85B, GNB5, ZBTB17, ANKRD12, CYB5R1, NIT1, SGPL1, RAB11FIP5,
PTK7, MARK1, TRADD, IGFN1, COG6, MED23, RUSC2, SF3B4, SSTR3, MYDGF, RHOU, TLL1, BCL2L15, ATP6V1G2, HOXD1, LGI2, EIF2S3, CPEB3, TMED6, CDK6, GPR39, ATP13A1, B3GALT4, MCCC1, ZFP36L2,
CHRNA5, SSTR5, VEGFC, POFUT4, PGCKA1, UBE2D1, PDRG1, ZC3H4, SLC2A8, PDCD10, PDS5A, GPKOW, KRT77, POLDIP2, OR4D6, CENATAC, ACAT2, KHDC4, TRIM6, UFD1, VAX2, PTPRE, WLS, TIGD5, WDTC1,
EVI5, ANXA11, KCND1, BARX1, KLK14, PLPBP, SAG, CCSER2, SELENOI, DSTYK, CD55, SOAT1, EGFLAM, WDFY2, PAXBP1, TEN1, C6orf47, AKT1S1, EMC7, WDR70, BBOF1, WTAP, KSR1, CCNE1, PDSS2,
COIL, TTC23, HDAC9, JAK1, CLTC, CCDC66, DHX38, DDA1, TRIM16, SEPTIN5, PI15, BRI3, SLC24A4, NABP1, NOP53, POP7, UBAC1, FAM151B, SPACA1, MRPL49, THNSL1, CCDC154, SEC14L1, CWF19L2, ARHGEF28,
KIAA1217, BCOR, MOB4, MPV17, SLC37A2, KLHL38, COX14, COPS9, SYNDIG1L, PEDS1, KCNJ11, ZNF266, KDM3B, INSR, PRR32, ORAI2, EHD3, MRPS18A, GNPTAB, EID2, FAM107B, OR11A1, SUN2, ZNF174, MGAT3,
LYG1, MTUS1, ANKRD34C, NUP62, FBXL15, NQO2, DNA2, ZNF296, LATS1, CCDC33, ATP5MG, EHD4, PRKD2, KIF27, FDXR, CFAP221, CAPN1, RAPGEF6, GNA14, SIAH2, MAP3K13, CBX6, RIBC1, KHDRBS3, CACNG7,
EIF3J, ADRA2C, RSPO4, ROBO3, ATP13A3, GPR150, PAX5, DTD2, FAM227B, POU3F4, AOPEP, SNF8, HOXB9, XAF1, PCDHB8, ADCY1, NIF3L1, SMG6, ADGRE1, ZDHHC14, CYP2U1, CDK16, SNX17, COQ10A, PSMB2,
GALNT9, EDEM3, ABO, AIFM1, FAF1, PPM1K, RABGAP1, LRBA, EPC1, CCDC177, LDAF1, FAM131B, SKP2, PARD6A, PEAK1, GZMK, RWDD1, YIF1B, ARHGAP32, STRA6, CLDN14, ZNHIT1, C15orf61, ATG12, NCBP1,
LARP7, PAN2, MSRB3, WDR44, PABPC5, TIPRL, POLG, TLCD3A, NUDT12, ABCD2, PURG, GBGT1, HDAC4, NCAPD2, CAP2, CDC42BPG, CCDC13, PIH1D1, MISO1, WDR75, HECW2, PLEKHA5, DNAJB14, PLEKHM2, MGAT5,
ZNF778, SLC35E2B, EXOC3L1, THEM6, CFAP69, CTNNA2, CRTAM, SOCS4, CCNY, STAR, VRTN, SLC41A1, TBP, ADCY9, RFC2, RUMY1, TMEM212, DDX4, CEP76, POF1B, SLC25A46, INTS15, NCOA1, MOB1B, MSANTD4,
CASP14, LRRTM3, NRIP3, INPP5J, DHX16, PRPF39, CALN1, GRB14, CDK11A, NSMF, USF3, EIF4B, POLR1F, CDK14, GRIN2A, NR6A1, VWA5B1, OSR1, CSNK1G3, MAFG, ZMAT3, PRR9, RBAK, EIF2AK3, KRT16,
RPGRIP1, CXXC5, CRAMP1, NLRP10, ORC2, HOXC4, FAT1, TEP1, FRMPD4, APOBEC2, GOPC, CLMP, GNAT3, ASXL1, RAI1, REPS2, SFXN4, PTPN4, PLS1, TBC1D9, C12orf71, CBY2, EXOC2, LMBRD2, ARL4D,
RB1CC1, ADGRL1, CACNB4, OSBPL8, UBALD2, MMP24, HOXC10, ABCG1, KRT73, PKNOX2, DACT1, TNS4, ADRA1D, DUSP14, CSNK2A2, GANC, SLC37A4, OGFRL1, DIAPH1, BRAT1, FSAF1, CENPL, ACER2, CCK, PTPN21,
MME, CA5B, TMC6, SSU72, TMEM151B, SMIM7, DEXI, CIAPIN1, INHBB, JMJD4, TSPAN5, ARSJ, BDKRB2, DIPK2A, PPM1B, RNF182, SPTY2D1, SLC25A26, PRPF40B, APBB2, OR7A17, NUDT19, IPMK, C1QTNF12, PPP4R2,
ACTG2, OGDHL, ALDH7A1, RMND5A, HHIPL2, NDRG4, TMBIM4, ACSS1, OR8D4, USP44, GAB2, IPO7, GALNT7, SCIN, TTC28, PXMP4, LYSMD2, GPR12, STEEP1, MYO7A, CCDC174, HMGCR, OXR1, PTPN20, ODR4,
TLE6, VGLL3, DNAH14, PPP2R1B, NLN, OSBP, CFAP57, MIDEAS, TFDP2, BACE1, GRK2, GSAP, ITPA, ATG16L1, LRP12, AKAP6, PCDHA13, ZNF235, SLC12A6, ACSL4, ZNF382, TMEM71, NTNG2, TMEM243, RDH11,
PLEKHG5, MAX, MRPL4, SUCNR1, PRR29, MYF5, HCFC1R1, CXCR6, KERA, ACAD11, SLC35D2, MIX23, APEX1, TMEM263, TRNAU1AP, SEMA6B, MAN1C1, SYVN1, BRPF1, SUPT4H1, SKA2, KCNC3, METTL24, RNF34, TCFL5,
LBR, NOX1, CYTL1, PKLR, PSMC1, C1QTNF5, ELP4, RPS19BP1, PGAP3, CDC37, GABRA2, TIGAR, MEDAG, STX8, ZNF652, FBXO33, MREG, OR51F2, MIPOL1, GPCPD1, TSEN54, KIF1C, RTBDN, NAF1, CDK5RAP2,
DOCK8, BRF1, EFR3A, RGS6, H4C16, TRIM35, LOXL4, TRIM9, WNT11, RLF, CPXCR1, TECPR2, ZFTA, SLC12A4, DENND4C, ABCC8, NTN3, MRGPRX1, B4GALNT3, PEX13, LRRIQ3, SCN8A, PIP4K2C, SLC25A53, ATF4,
TFF1, DUSP28, PTPRC, DHX36, TPR, GLCCI1, DSTN, MRS2, DDX18, FANCA, PPARGC1B, NKAP, MFAP3L, NKIRAS1, TDO2, ZNF804A, TOB2, NTN1, PFAS, TBX4, RARB, ZFAND5, CLGN, PATJ, EHD1,
ABCC1, CERS1, PPM1J, FUT1, ARB2A, MYO5A, WASF2, ZZZ3, IL12A, LTBP1, MRPL3, MSL2, SPATC1, PDE12, ANG, OR1M1, FMO3, LYPLA2, ADAP1, PRCP, PPP1R2, HNRNPUL2, RAPGEF4, EN1, YBX3,
SPIRE1, PARP1, STK35, IFFO1, WWP1, MANEA, ABHD6, SKIC2, SUGT1, DTL, KBTBD7, MAPK8, VTI1A, KDM5C, PCDHB16, MRPL44, ACOX2, NEUROG2, PPP1R14B, WDR59, BTBD2, LMTK2, MYBL2, GORAB, CTR9,
FNDC4, SEH1L, LOC100506944, SV2B, TMEM238, METAP1, TMEM230, UBE2E1, RNF126, HIRA, RAPGEF1, TLR7, PRDM5, NDUFB6, NPAT, HACE1, CHST15, TOGARAM1, ECM1, ENPEP, SPATA46, ATG4B, NAPSA, C5orf52, G6PD,
HHATL, GPD1, SLC35B3, KIRREL3, LARP4, TUFM

Set: Anterior hypothalamic nucleus, anterior part
